# Decreased CSF creatinine concentration

Organism: Homo sapiens
Source: Human Phenotype Ontology gene annotations

Concentration of creatinine in the cerebrrospinal fluid below the lower limit of normal.

Genes with this phenotype in their diseases (1):
- GATM (glycine amidinotransferase): L-Arginine:glycine amidinotransferase deficiency (ORPHA:35704, frequent)

Identifier: HP:0034597
Parent terms: is a Abnormal CSF metabolite concentration
